VND1 (AT2G18060)
Arabidopsis thaliana, AGRIS AtRegNet

Confirmed direct targets, activated, PMID 25265867 (1):
VND7
